polycystic kidney disease 2
Rattus norvegicus, Rat Genome Database disease ontology annotations

A autosomal dominant polycystic kidney disease that has material basis in autosomal dominant inheritance of mutation in the PKD2 gene on chromosome 4q22.1.

Identifier: DOID:0110859
Synonyms: adult polycystic kidney disease type 2; adult polycystic kidney disease, type II; APKD2; PKD2; polycystic kidney disease, type 2; polycystic kidney, type 2 autosomal dominant disease
Parent terms: is a autosomal dominant polycystic kidney disease
Evidence codes: ISO sequence orthology; ISS sequence or structural similarity

Genes annotated directly (2):
- Pkd1 (polycystin 1, transient receptor potential channel interacting): ISO from ClinVar PMID:25741868
- Pkd2 (polycystin 2, transient receptor potential cation channel): ISO from OMIM; ISO from ClinVar PMID:10023895; ISS from MouseDO
